# cellular response to heat

Organism: Candida parapsilosis CDC317
Source: Gene Ontology annotations
Aspect: biological process
Evidence codes: IEA electronic annotation

Any process that results in a change in state or activity of a cell (in terms of movement, secretion, enzyme production, gene expression, etc.) as a result of a heat stimulus, a temperature stimulus above the optimal temperature for that organism.

Genes annotated directly (3):
- CYR1 (adenylate cyclase): acts upstream of or within, IEA
- SSA2 (Hsp70 family chaperone): acts upstream of or within, IEA
- YDJ1 (type I HSP40 co-chaperone): acts upstream of or within, IEA

Identifier: GO:0034605
Synonyms: cellular response to heat stress
Parent terms: is a response to heat; is a cellular response to stress
